Organism: Mus musculus
Source: MSigDB 2026.2.Mm, Mammalian Phenotype Ontology

Members (18):
Lfng, Pax1, Scx, Nkx3-2, Dll3, Mdfi, Disp1, Aph1a, Mecom, Uhrf1, Tcf15, Mesp2, Smad5, Uncx, Psen1, Noto, Epha2, Dmrt2

Set: MP_ABNORMAL_SCLEROTOME_MORPHOLOGY
any structural anomaly of the group of mesenchymal cells that emerge from the ventromedial part of a somite and migrate toward the notochord; normally, sclerotomal cells from adjacent somites become merged in intersomitically located masses that are the primordia of the centra of the vertebrae
Exact source: MP:0006029
